Organism: Homo sapiens
Source: Harmonizome dataset Pathway Commons Protein-Protein Interactions
Set type: interacting protein
Association: protein-protein associations from low-throughput or high-throughput protein-protein interaction data
Measurement: association by data aggregation

Genes (27):
PTCH1, UBC, DISP1, NOTUM, HHAT, SUFU, SEL1L, PTCH2, GAS1, ERLEC1, DERL2, ADAM17, HHIP, VCP, MAP2K1, P4HB, DERL1, SMO, OS9, PRKCD, GLI3, GLI1, STK36, SYVN1, HNF4A,
ADCYAP1, STIL

Set: SHH
sonic hedgehog. This gene encodes a protein that is instrumental in patterning the early embryo. It has been implicated as the key inductive signal in patterning of the ventral neural tube, the anterior-posterior limb axis, and the ventral somites. Of three human proteins showing sequence and functional similarity to the sonic hedgehog protein of Drosophila, this protein is the most similar. The protein is made as a precursor that is autocatalytically cleaved; the N-terminal portion is soluble and contains the signalling activity while the C-terminal portion is involved in precursor processing. More importantly, the C-terminal product covalently attaches a cholesterol moiety to the N-terminal product, restricting the N-terminal product to the cell surface and preventing it from freely diffusing throughout the developing embryo. Defects in this protein or in its signalling pathway are a cause of holoprosencephaly (HPE), a disorder in which the developing forebrain fails to correctly separate into right and left hemispheres. HPE is manifested by facial deformities. It is also thought that mutations in this gene or in its signalling pathway may be responsible for VACTERL syndrome, which is characterized by vertebral defects, anal atresia, tracheoesophageal fistula with esophageal atresia, radial and renal dysplasia, cardiac anomalies, and limb abnormalities. Additionally, mutations in a long range enhancer located approximately 1 megabase upstream of this gene disrupt limb patterning and can result in preaxial polydactyly. [provided by RefSeq, Jul 2008] (NCBI Entrez Gene Database, 6469)
Link: http://www.ncbi.nlm.nih.gov/gene/6469
